Organism: Mus musculus
Source: miEAA, miRWalk GO mature

microRNAs (6):
mmu-miR-7b-5p, mmu-miR-425-5p, mmu-miR-297a-5p, mmu-miR-9-5p, mmu-miR-19b-3p, mmu-miR-541-5p

microRNA set: GO0048791 calcium ion dependent exocytosis of neurotransmitter
